Organism: Mus musculus
Source: CellMarker 2.0
Tissue: Lacrimal gland
Condition: normal

Marker genes (4):
- Axin2 (axin 2): experiment (PMID 33730555)
- Tnfrsf19 (tumor necrosis factor receptor superfamily, member 19): experiment (PMID 33730555)
- Lgr5 (leucine rich repeat containing G protein coupled receptor 5): experiment (PMID 33730555)
- Krt5 (keratin 5): experiment (PMID 33730555)

Cell type: Stem cell, Lacrimal gland
Cell Ontology: CL:0000034
Papers: Exploring the human lacrimal gland using organoids and single-cell sequencing. Cell stem cell 2021 (PMID 33730555)
